regulation of systemic arterial blood pressure by norepinephrine-epinephrine
Mus musculus, Gene Ontology annotations

The process in which the secretion of norepinephrine or epinephrine into the bloodstream modulates the force with which blood passes through the circulatory system.

Identifier: GO:0001993
Synonyms: norepinephrine-epinephrine blood pressure regulation
Parent terms: is a regulation of systemic arterial blood pressure mediated by a chemical signal
Child terms with annotated genes: norepinephrine-epinephrine-mediated vasodilation involved in regulation of systemic arterial blood pressure (3); positive regulation of blood pressure by epinephrine-norepinephrine (8)
Aspect: biological process
Evidence codes: IMP mutant phenotype

Genes annotated directly (1):
- Adrb2 (adrenergic receptor, beta 2): acts upstream of or within, IMP PMID:10358008

Further genes annotated to more specific terms (8):
- Adra1a (adrenergic receptor, alpha 1a)
- Adra1b (adrenergic receptor, alpha 1b)
- Adra1d (adrenergic receptor, alpha 1d)
- Adrb1 (adrenergic receptor, beta 1)
- Adrb3 (adrenergic receptor, beta 3)
- Drd5 (dopamine receptor D5)
- Rrad (Ras-related associated with diabetes)
- Tpm1 (tropomyosin 1, alpha)
